Organism: Mus musculus
Source: Enrichr library MGI Mammalian Phenotype 2017
Set type: genes associated with a phenotype

Genes (47):
- Aga (aspartylglucosaminidase)
- Arsa (arylsulfatase A)
- Atp13a2 (ATPase type 13A2)
- Bckdk (branched chain ketoacid dehydrogenase kinase)
- Cacna1a (calcium channel, voltage-dependent, P/Q type, alpha 1A subunit)
- Cav1 (caveolin 1, caveolae protein)
- Ciz1 (CDKN1A interacting zinc finger protein 1)
- Cln3 (CLN3 lysosomal/endosomal transmembrane protein, battenin)
- Cplx2 (complexin 2)
- Ctsf (cathepsin F)
- Dctn1 (dynactin 1)
- Dmd (dystrophin, muscular dystrophy)
- Epb41l3 (erythrocyte membrane protein band 4.1 like 3)
- Fxr1 (FMR1 autosomal homolog 1)
- Fzd4 (frizzled class receptor 4)
- Gdap1 (ganglioside-induced differentiation-associated-protein 1)
- Glra1 (glycine receptor, alpha 1 subunit)
- Glrb (glycine receptor, beta subunit)
- Grid2 (glutamate receptor, ionotropic, delta 2)
- Hip1 (huntingtin interacting protein 1)
- Hipk2 (homeodomain interacting protein kinase 2)
- Hmbs (hydroxymethylbilane synthase)
- Hprt1 (hypoxanthine phosphoribosyltransferase 1)
- Htt (huntingtin)
- Ids (iduronate 2-sulfatase)
- Kcnma1 (potassium large conductance calcium-activated channel, subfamily M, alpha member 1)
- Kcnn2 (potassium intermediate/small conductance calcium-activated channel, subfamily N, member 2)
- Kl (klotho)
- Mcoln1 (mucolipin 1)
- Mecp2 (methyl CpG binding protein 2)
- Psap (prosaposin)
- Npas3 (neuronal PAS domain protein 3)
- Park7 (Parkinson disease (autosomal recessive, early onset) 7)
- Plcb4 (phospholipase C, beta 4)
- Prex2 (phosphatidylinositol-3,4,5-trisphosphate-dependent Rac exchange factor 2)
- Prkn (parkin RBR E3 ubiquitin protein ligase)
- Qki (quaking, KH domain containing RNA binding)
- Rac3 (Rac family small GTPase 3)
- Rnd3 (Rho family GTPase 3)
- Selenop (selenoprotein P)
- Slc17a5 (solute carrier family 17 (anion/sugar transporter), member 5)
- Slc6a3 (solute carrier family 6 (neurotransmitter transporter, dopamine), member 3)
- Spast (spastin)
- Tbp (TATA box binding protein)
- Tpp1 (tripeptidyl peptidase I)
- Vdr (vitamin D (1,25-dihydroxyvitamin D3) receptor)
- Vps13a (vacuolar protein sorting 13A)

Gene list: MP:0001407 short stride length
